Organism: Mus musculus
Source: Alliance of Genome Resources disease annotations
Evidence codes: IEA electronic annotation

Associated genes (1):
- Fam20a (FAM20A, golgi associated secretory pathway pseudokinase): implicated via orthology, IEA based on FAM20A (Hsa)

Disease: amelogenesis imperfecta type 1G
An amelogenesis imperfecta that has material basis in homozygous or compound heterozygous mutation in the FAM20A gene on chromosome 17q24.
Identifier: DOID:0110066
Synonyms: absent enamel, nephrocalcinosis and apparently normal calcium metabolism; AI1G; AIGFS; amelogenesis imperfecta and gingival fibromatosis syndrome; amelogenesis imperfecta, hypoplastic, with nephrocalcinosis; amelogenesis imperfecta-nephrocalcinosis
Parent terms: is a autosomal recessive disease; is a nephrocalcinosis; is a amelogenesis imperfecta
